GO term: negative regulation of endocytosis
Species: Macaca mulatta
Database: Gene Ontology annotations
Description: Any process that stops, prevents, or reduces the frequency, rate or extent of endocytosis.
Identifier: GO:0045806
Synonyms: down regulation of endocytosis; down-regulation of endocytosis; downregulation of endocytosis
Parent terms: is a regulation of endocytosis; is a negative regulation of transport; is a negative regulation of cellular component organization
Regulates: negatively regulates endocytosis
Child terms with annotated genes: negative regulation of receptor-mediated endocytosis (16); negative regulation of pinocytosis (3); negative regulation of phagocytosis (9); negative regulation of caveolin-mediated endocytosis (2)
Aspect: biological process
Evidence codes: IBA biological aspect of ancestor; IEA electronic annotation; ISS sequence or structural similarity

Genes annotated directly (3):
- LILRB1 (leukocyte immunoglobulin like receptor B1): involved in, ISS
- F7H478: involved in, IBA; IEA
- LGALS3 (galectin 3): involved in, IBA; IEA

Genes annotated directly: involved in, IEA (5):
- SNX33 (sorting nexin 33)
- LRSAM1 (leucine rich repeat and sterile alpha motif containing 1)
- EPHA3 (EPH receptor A3)
- SYT11 (synaptotagmin 11)
- NOC4L (nucleolar complex associated 4 homolog)

Further genes annotated to more specific terms (26):
- A0A5F7Z9Q7
- ADIPOQ (adiponectin, C1Q and collagen domain containing)
- ANKRD13A (ankyrin repeat domain 13A)
- ANKRD13B (ankyrin repeat domain 13B)
- ANKRD13D (ankyrin repeat domain 13D)
- ANXA2 (annexin A2)
- APOC1 (apolipoprotein C1)
- APPL1 (adaptor protein, phosphotyrosine interacting with PH domain and leucine zipper 1)
- B2M (beta-2-microglobulin)
- CD300A (CD300a molecule)
- DYSF (dysferlin)
- LRPAP1 (LDL receptor related protein associated protein 1)
- NECAB2 (N-terminal EF-hand calcium binding protein 2)
- NEU3 (neuraminidase 3)
- NR1H2 (nuclear receptor subfamily 1 group H member 2)
- NR1H3 (nuclear receptor subfamily 1 group H member 3)
- PCSK9 (proprotein convertase subtilisin/kexin type 9)
- PICALM (phosphatidylinositol binding clathrin assembly protein)
- PIP4P2 (phosphatidylinositol-4,5-bisphosphate 4-phosphatase 2)
- PROM2 (prominin 2)
- RACK1 (receptor for activated C kinase 1)
- SDCBP (syndecan binding protein)
- SNX3 (sorting nexin 3)
- UBQLN2 (ubiquilin 2)
- UNC119 (unc-119 lipid binding chaperone)
- WDR54 (WD repeat domain 54)
